Disease: gyrate atrophy
Species: Mus musculus
Database: Rat Genome Database disease ontology annotations
Description: Progressive, autosomal recessive, diffuse atrophy of the choroid, pigment epithelium, and sensory retina that begins in childhood.
Identifier: DOID:1415
Synonyms: GACR; gyrate atrophy of choroid and retina; Gyrate Atrophy of Choroid and Retina with Pyridoxine-Responsive Ornithinemia; gyrate atrophy of the choroid and/or retina; Gyrate Atrophy of the Choroid and Retina; gyrate atrophy of the retina
Parent terms: is a choroid disease; is a Hereditary Eye Diseases
Evidence codes: IAGP association of genotype and phenotype; ISO sequence orthology

Genes annotated directly (3):
- Oat (ornithine aminotransferase): IAGP from MouseDO; ISO from CTD; ISO from OMIM; 2 more
- Rims1 (regulating synaptic membrane exocytosis 1): ISO from ClinVar PMID:16199547
- Slc7a2 (solute carrier family 7 (cationic amino acid transporter, y+ system), member 2): ISO from ClinVar PMID:25741868
